# CLEC2D

Organism: Homo sapiens
Source: Harmonizome dataset Pathway Commons Protein-Protein Interactions
Set type: interacting protein
Association: protein-protein associations from low-throughput or high-throughput protein-protein interaction data
Measurement: association by data aggregation

C-type lectin domain family 2, member D. This gene encodes a member of the natural killer cell receptor C-type lectin family. The encoded protein inhibits osteoclast formation and contains a transmembrane domain near the N-terminus as well as the C-type lectin-like extracellular domain. Several alternatively spliced transcript variants have been identified for this gene. [provided by RefSeq, Oct 2010] (NCBI Entrez Gene Database, 29121)

Genes (1):
KLRB1

Link: http://www.ncbi.nlm.nih.gov/gene/29121
